Organism: Danio rerio
Source: Gene Ontology annotations
Aspect: biological process
Evidence codes: IBA biological aspect of ancestor

Genes annotated directly (1):
- add1 (adducin 1 (alpha)): involved in, IBA

GO term: positive regulation of establishment of endothelial barrier
Any process that activates or increases the frequency, rate or extent of establishment of endothelial barrier.
Identifier: GO:1903142
Synonyms: up regulation of establishment of endothelial barrier; up-regulation of establishment of endothelial barrier; upregulation of establishment of endothelial barrier
Parent terms: is a positive regulation of endothelial cell development; is a regulation of establishment of endothelial barrier
Regulates: positively regulates establishment of endothelial barrier
